# pre-autophagosomal structure (GO:0000407)

Organism: Drosophila melanogaster
Source: FlyEnrichr library GO Cellular Component 2018
Set type: genes annotated to a Gene Ontology cellular component

Genes (14):
- Aduk (Another Drosophila Unc-51-like kinase)
- Atg1 (Autophagy-related 1)
- Atg101 (Autophagy-related 101)
- Atg13 (Autophagy-related 13)
- Atg17 (Autophagy-related 17)
- Atg2 (Autophagy-related 2)
- Atg6 (Autophagy-related 6)
- Atg7 (Autophagy-related 7)
- Atg9 (Autophagy-related 9)
- CG32087 (uncharacterized protein)
- l(3)76BDm (lethal (3) 76BDm)
- Pi3K59F (Phosphatidylinositol 3-kinase 59F)
- rush (rush hour)
- Tango5 (Transport and Golgi organization 5)
